Organism: Mus musculus
Source: miEAA, miRWalk Pathways mature

microRNAs (27):
- mmu-miR-7b-5p
- mmu-miR-449a-5p
- mmu-miR-758-3p
- mmu-miR-124-3p
- mmu-miR-210-3p
- mmu-miR-16-5p
- mmu-miR-30e-5p
- mmu-miR-149-5p
- mmu-miR-709
- mmu-miR-324-3p
- mmu-miR-122-5p
- mmu-miR-9-5p
- mmu-miR-200a-3p
- mmu-miR-136-5p
- mmu-miR-15a-5p
- mmu-miR-27a-3p
- mmu-miR-362-5p
- mmu-miR-340-5p
- mmu-miR-195a-5p
- mmu-let-7c-5p
- mmu-miR-17-5p
- mmu-mir-137
- mmu-miR-181a-5p
- mmu-miR-223-3p
- mmu-miR-451a
- mmu-miR-26b-5p
- mmu-let-7b-5p

microRNA set: mmu05216 Thyroid cancer
